# GCN2-mediated signaling

Organism: Mus musculus
Source: Gene Ontology annotations
Aspect: biological process
Evidence codes: IBA biological aspect of ancestor; IDA direct assay; IMP mutant phenotype; ISO sequence orthology; ISS sequence or structural similarity

A series of reactions in which a signal is passed on to downstream proteins within the cell via GCN2 (also known as EIF2AK4), an intracellular protein kinase that is activated by stress signals, such as amino acid starvation.

Genes annotated directly (4):
- Eif2ak4 (eukaryotic translation initiation factor 2 alpha kinase 4): involved in, IDA PMID:10655230; IMP PMID:11106749; IMP PMID:16054071; IMP PMID:16121183; 3 more
- Gcn1 (GCN1 activator of EIF2AK4): acts upstream of or within, ISO | involved in, IDA PMID:24333428
- Impact (impact, RWD domain protein): involved in, IMP PMID:23447528; IBA
- Map3k20 (mitogen-activated protein kinase kinase kinase 20): acts upstream of, ISS; ISO | acts upstream of or within, ISO

Identifier: GO:0140469
Synonyms: EIF2AK4-mediated signaling
Parent terms: is a integrated stress response signaling
